Organism: Caenorhabditis elegans
Source: Alliance of Genome Resources disease annotations
Evidence codes: IEA electronic annotation

Associated genes (55):
- air-2 (Aurora/IPL1-related protein kinase 2): marker via orthology, IEA based on AURKA (Hsa), AURKB (Hsa)
- atm-1 (Serine/threonine-protein kinase ATM): marker via orthology, IEA based on ATM (Hsa)
- C24A3.4 (Alpha-methylacyl-CoA racemase): marker via orthology, IEA based on AMACR (Hsa)
- cfz-2 (Frizzled-2): marker via orthology, IEA based on FZD4 (Hsa)
- cki-1 (Cyclin-dependent kinase inhibitor 1): marker via orthology, IEA based on CDKN1B (Hsa)
- cki-2 (Cyclin-dependent kinase inhibitor domain-containing protein): marker via orthology, IEA based on CDKN1B (Hsa)
- cri-2 (Putative metalloproteinase inhibitor tag-225): marker via orthology, IEA based on TIMP4 (Hsa)
- cyp-29A4 (Cytochrome P450): implicated via orthology, IEA based on CYP19A1 (Hsa)
- egl-17 (uncharacterized protein): implicated via orthology, IEA based on FGF8 (Hsa)
- exo-3 (DNA-(apurinic or apyrimidinic site) endonuclease;exodeoxyribonuclease III): marker via orthology, IEA based on APEX1 (Hsa)
- F56A4.4 (GST N-terminal domain-containing protein): marker via orthology, IEA based on Gstp1 (Rno)
- F59F5.3 (Protein kinase domain-containing protein): marker via orthology, IEA based on CSF1R (Hsa)
- gst-1 (Glutathione S-transferase P): marker via orthology, IEA based on Gstp1 (Rno)
- gst-10 (Glutathione S-transferase P 10;glutathione transferase): marker via orthology, IEA based on Gstp1 (Rno)
- gst-23 (Glutathione S-transferase): marker via orthology, IEA based on Gstp1 (Rno)
- gst-25 (Glutathione S-transferase): marker via orthology, IEA based on Gstp1 (Rno)
- gst-41 (glutathione transferase): marker via orthology, IEA based on Gstp1 (Rno)
- hda-1 (Histone deacetylase 1): marker via orthology, IEA based on HDAC1 (Hsa)
- hda-3 (Histone deacetylase): marker via orthology, IEA based on HDAC1 (Hsa)
- let-607 (CREB-H transcription factor homolog let-607): marker via orthology, IEA based on CREB3L4 (Hsa)
- lin-17 (Frizzled-4): marker via orthology, IEA based on FZD4 (Hsa)
- lrp-2 (EGF-like domain-containing protein): marker via orthology, IEA based on Lrp1 (Rno)
- mek-1 (Dual specificity mitogen-activated protein kinase kinase mek-1): marker via orthology, IEA based on MAP2K7 (Hsa)
- mkk-4 (MAP kinase kinase mkk-4): marker via orthology, IEA based on MAP2K4 (Hsa)
- nhr-116 (Nuclear receptor): marker via orthology, IEA based on Rxra (Rno)
- nhr-129 (Nuclear Hormone Receptor family): marker via orthology, IEA based on Rxra (Rno)
- nhr-136 (Nuclear hormone receptor family member nhr-136;Nuclear receptor domain-containing protein): marker via orthology, IEA based on Rxra (Rno)
- nhr-141 (Nuclear Hormone Receptor family): marker via orthology, IEA based on Rxra (Rno)
- nhr-147 (Nuclear Hormone Receptor family): marker via orthology, IEA based on Rxra (Rno)
- nhr-148 (Nuclear Hormone Receptor family): marker via orthology, IEA based on Rxra (Rno)
- nhr-149 (NR LBD domain-containing protein;Nuclear Hormone Receptor family): marker via orthology, IEA based on Rxra (Rno)
- nhr-152 (Nuclear Hormone Receptor family): marker via orthology, IEA based on Rxra (Rno)
- nhr-154 (Nuclear hormone receptor family member nhr-154): marker via orthology, IEA based on Rxra (Rno)
- nhr-168 (Nuclear Hormone Receptor family): marker via orthology, IEA based on Rxra (Rno)
- nhr-173 (Nuclear receptor): marker via orthology, IEA based on Rxra (Rno)
- nhr-206 (Nuclear receptor): marker via orthology, IEA based on Rxra (Rno)
- nhr-207 (Nuclear receptor): marker via orthology, IEA based on Rxra (Rno)
- nhr-208 (Nuclear Hormone Receptor family): marker via orthology, IEA based on Rxra (Rno)
- nhr-209 (Nuclear hormone receptor family member nhr-209): marker via orthology, IEA based on Rxra (Rno)
- nhr-221 (Nuclear Hormone Receptor family): marker via orthology, IEA based on Rxra (Rno)
- nhr-36 (Nuclear hormone receptor E75): marker via orthology, IEA based on Rxra (Rno)
- nhr-60 (Nuclear hormone receptor family member nhr-60): marker via orthology, IEA based on Rxra (Rno)
- nhr-93 (Nuclear Hormone Receptor family): marker via orthology, IEA based on Rxra (Rno)
- phb-1 (Mitochondrial prohibitin complex protein 1): marker via orthology, IEA based on PHB1 (Hsa)
- pop-1 (Protein pop-1): marker via orthology, IEA based on LEF1 (Hsa)
- sek-1 (Dual specificity mitogen-activated protein kinase kinase sek-1): marker via orthology, IEA based on MAP2K6 (Hsa)
- sek-6 (mitogen-activated protein kinase kinase): marker via orthology, IEA based on MAP2K4 (Hsa)
- sma-4 (Dwarfin sma-4;MH2 domain-containing protein): marker via orthology, IEA based on SMAD4 (Hsa)
- try-1 (Peptidase S1 domain-containing protein): marker via orthology, IEA based on PRSS8 (Hsa)
- ttm-1 (Zinc transporter ttm-1): marker via orthology, IEA based on SLC30A4 (Hsa)
- ver-1 (Protein ver-1): marker via orthology, IEA based on FLT1 (Hsa)
- ver-3 (Tyrosine-protein kinase receptor ver-3): marker via orthology, IEA based on FLT1 (Hsa)
- ver-4 (Tyrosine-protein kinase receptor ver-4): marker via orthology, IEA based on FLT1 (Hsa)
- Y45G12C.3 (GST N-terminal domain-containing protein): marker via orthology, IEA based on Gstp1 (Rno)
- ZK892.4 (CaiB/baiF CoA-transferase family protein ZK892.4): marker via orthology, IEA based on AMACR (Hsa)

Disease: prostate carcinoma in situ
An in situ carcinoma that is located in the prostate.
Identifier: DOID:8634
Synonyms: carcinoma in situ of prostate; Intraepithelial Prostatic Neoplasias; Prostatic Intraepithelial Neoplasia; Prostatic Intraepithelial Neoplasm; Prostatic Intraepithelial Neoplasms
Parent terms: is a prostate carcinoma; is a in situ carcinoma
